# MYRFL (myelin regulatory factor like)

Organism: Homo sapiens
Source: ChEA3 tissue library, colon
Content: genes co-expressed with the factor in samples of this tissue

Co-expressed genes (300):
MTTP, GPD1, MALRD1, TM4SF20, SLC5A1, TM4SF4, GRAMD1B, MGAM, SLC15A1, MME, ALDOB, SLC1A1, SLC2A2, DAB1, HNF4G, SLC5A9, SLC6A20, ADGRG7, MEP1B, RP11-407N17.3, KCNJ13, CYP2C19, CPS1, GBA3, ENPEP,
OTC, SLC10A2, FABP2, MS4A10, RBP2, PDZK1, DPP4, AADAC, ACE2, SLC5A4, ALDH3B1, SLC6A19, RP11-188P8.3, MUC17, RP11-400G3.5, CA13, SLC6A4, SLC7A9, SI, SLC5A12, CYP3A4, APOA4, SLC28A1, C17orf78, CREB3L3,
CYP2C18, SMIM24, FBP1, ABCG8, MYOM3, C3orf85, ENTPD7, CDHR2, PLB1, NTS, NR1H4, BEND7, FABP6, SLC13A1, FOLH1, ACE, XPNPEP2, CPO, ANXA10, APOB, LPGAT1, CYBRD1, VNN1, ASAH2, PRSS2,
SLC17A8, FAM151A, TMEM229A, KHK, SOX6, GATM, DEFA6, SLC3A1, GCNT4, DPEP1, TREH, MAF, CEACAM18, CYP2C58P, ANPEP, CCL25, CLUHP6, CTD-2085J24.5, ACSL5, ENPP7, MGAT3, SEC16B, PIK3C2G, OAT, RP11-265G8.3,
CYP2C9, ALPI, KDM8, SSUH2, SLC16A4, GSTA1, TMEM139, SLC2A5, ACY3, MYO1A, RP11-575G13.3, RHOBTB2, MEP1A, ZNF488, ABCG5, SMIM31, MYRF, MALL, ERICH4, AADACP1, CUBN, RNF128, CYP3A5, DMBT1, ATP6V1B1,
PTGR1, PLA2R1, ANXA13, MS4A8, LRRC66, HTR1D, G6PC1, KLK11, LPIN2, MTND4P20, PLCB3, SELENOP, CTSE, CIDEB, AL135787.1, GDA, CA3, CHN2, HAPLN4, TULP4, LCOR, AGMO, FMO1, AC007326.1, TIAM2,
CEACAM20, NBPF7P, SEC22B, ABCB1, BMS1P1, GK, GPR158, NAALADL1, ANXA4, MAL2, F11, APOBEC1, LMTK1, ABCG2, RALGPS1, ITLN2, CYP4F2, KRT89P, HKDC1, ACY1, OIT3, GIPC2, MGAT4A, SULT1A4, CLDN15,
MGAM2, RP11-486M3.3, REEP6, GATA5, CDYL2, DEFA5, LMO7, NPNT, PLAAT3, CYB5A, TFF2, BMS1P2, RP13-644M16.4, SLC28A2, PLA2G12B, GCNT1, INSIG2, CFAP300, CCDC198, HSD17B11, TOM1L1, SULT2B1, NAT8B, RP11-1223D19.1, CD82,
MS4A18, RP11-340E6.1, APOL6, TTC36, PDXDC1, LA16C-306E5.2, FLVCR2, FAM25A, RP1-66H9.1, CALR4P, RP11-64D22.5, CCPG1, UCHL3, ATE1OSP, TMEM150B, BTBD16, RAB27B, OR7E126P, IYD, CH17-478G19.2, SCIN, SLC46A3, C1orf116, GAL3ST1, SLC25A34,
REG1A, UGT3A1, FOLH1B, CCDC33, HMGN2P35, PRKG2, RP11-132E11.3, SLC34A2, RP11-440I14.4, REG3A, RP11-65B7.2, EMB, RPS24P14, TIRAP, RP11-481L19.2, RP11-645C24.4, UPK3B, AC068279.3, NLRP6, CTD-2285G11.1, SPDYE1, YTHDF3, NMUR2, C5orf67, MT1CP,
AKR7A3, RP11-353N4.5, GIP, HCG22, FAM25G, GIMD1, ST3GAL1P1, CDC50CP, RP11-77K12.5, AC025263.3, FAM91A1, CTC-527H23.1, SCAMP1, MOXD2P, AGAP9, AC018804.6, SKIL, RP11-456N14.6, CERS6, GJA9, STXBP5, AC144568.4, AC007875.2, SULT2A1, RP11-586K12.13,
PZP2P, RNF103, HMGN2P47, RP11-481L19.3, IRX2-DT, RP11-145E5.5, RP11-204M4.2, RP11-55J15.2, ENPP7P3, RP11-157L3.6, RP11-404P21.9, ADGRL3, TLX1, PDXDC2P, SLC30A5, FAM25BP, LINC00674, SLC23A1, AC007283.4, DEFB131A, SNAP23, COX7BP2, ENPP7P7, AC130709.1, CTD-2207L17.1
